PPAR Signaling Pathway WP3942
Homo sapiens, Enrichr library WikiPathway 2023 Human

Set type: genes taking part in a curated pathway
Resource: https://www.wikipathways.org/

Genes (67):
UCP1, SLC27A2, PCK1, SLC27A6, RXRG, CPT2, AQP7, ACSL1, CPT1C, ACOX1, SLC27A1, NR1H3, CYP7A1, PLTP, FABP4, FABP5, ACSL3, SORBS1, FABP6, FABP1, MMP1, PPARA, PCK2, PPARG, ILK,
RXRA, CYP27A1, APOA5, ADIPOQ, ACOX3, CYP8B1, ACADL, SLC27A4, ACOX2, APOA2, FADS2, LPL, ME1, DBI, PLIN1, ACSL6, ACSL5, APOC3, SCD, SLC27A5, FABP2, PDPK1, OLR1, ACADM, SCP2,
ACSBG1, ANGPTL4, CYP4A11, RXRB, ACAA1, HMGCS2, CPT1A, ACSL4, FABP7, EHHADH, GK2, FABP3, APOA1, ACSBG2, CD36, PPARD, CPT1B
